# PD219064

Organism: Homo sapiens
Source: Probes & Drugs

Targets (11):
- FGFR1 (fibroblast growth factor receptor 1): biochemical pActivity 9.3
- FGFR2 (fibroblast growth factor receptor 2): biochemical pActivity 9.52
- RET (ret proto-oncogene): biochemical pActivity 8.89
- KDR (kinase insert domain receptor): biochemical pActivity 7.31
- FLT1 (fms related receptor tyrosine kinase 1): biochemical pActivity 7.2
- FGFR4 (fibroblast growth factor receptor 4): biochemical pActivity 8.26
- ABL1 (ABL proto-oncogene 1, non-receptor tyrosine kinase): biochemical pActivity 7.63
- SRC (SRC proto-oncogene, non-receptor tyrosine kinase): biochemical pActivity 7.97
- PDGFRA (platelet derived growth factor receptor alpha): biochemical pActivity 8.25
- PDGFRB (platelet derived growth factor receptor beta): biochemical pActivity 8.26
- FGFR3 (fibroblast growth factor receptor 3): biochemical pActivity 9.0
